Organism: Homo sapiens
Source: Alliance of Genome Resources disease annotations
Evidence codes: IAGP association of genotype and phenotype; IEA electronic annotation

Associated genes (4):
- SLC25A31 (solute carrier family 25 member 31): implicated via orthology, IEA based on PET9 (Sce)
- SLC25A4 (solute carrier family 25 member 4): implicated via orthology, IEA based on PET9 (Sce) | implicated, IAGP
- SLC25A5 (solute carrier family 25 member 5): implicated via orthology, IEA based on PET9 (Sce)
- SLC25A6 (solute carrier family 25 member 6): implicated via orthology, IEA based on PET9 (Sce)

Disease: autosomal dominant progressive external ophthalmoplegia with mitochondrial DNA deletions 2
A chronic progressive external ophthalmoplegia that has material basis in heterozygous mutation in the SLC25A4 gene on chromosome 4q35.1.
Identifier: DOID:0111517
Synonyms: PEOA2; progressive external ophthalmoplegia, autosomal dominant 2
Parent terms: is a autosomal dominant disease; is a chronic progressive external ophthalmoplegia
